Organism: Mus musculus
Source: MSigDB 2026.2.Mm, GO biological process

Members (5):
- Gstm5 (glutathione S-transferase, mu 5)
- Gstm7 (glutathione S-transferase, mu 7)
- Mtarc1 (mitochondrial amidoxime reducing component 1)
- Mtarc2 (mitochondrial amidoxime reducing component 2)
- Tst (thiosulfate sulfurtransferase, mitochondrial)

Set: GOBP_DETOXIFICATION_OF_NITROGEN_COMPOUND
detoxification of nitrogen compound
Exact source: GO:0051410
